Regulation of Lipid Biosynthetic Process (GO:0046890)
Homo sapiens, Enrichr library GO Biological Process 2026

Set type: genes annotated to a Gene Ontology biological process
Resource: http://www.geneontology.org/

Genes (30):
AKT1 APOE ASAH1 ASXL3 AVIL C3 CEACAM1 CREB1 CREBL2 EIF6 GPER1 HSD17B13 INS MID1IP1 MLST8 MLXIPL MTOR NME1 NR1H3 NR5A1 PCK1 PDK4 PPARA RPTOR SCP2
SIRT4 SORBS1 STAR THRSP ZBTB20
